GO term: nuclear division
Species: Mus musculus
Database: Gene Ontology annotations
Description: The division of a cell nucleus into two nuclei, with DNA and other nuclear contents distributed between the daughter nuclei.
Identifier: GO:0000280
Parent terms: is a organelle fission
Child terms with annotated genes: meiotic nuclear division (198); mitotic nuclear division (168)
Aspect: biological process
Further genes annotated only to more specific terms: 336
Evidence codes: IEA electronic annotation

Genes annotated directly: involved in, IEA (5):
Cenpe, Espl1, Ska1, Ttk, Wapl
